# carboxylic ester hydrolase activity

Organism: Mus musculus
Source: Gene Ontology annotations
Aspect: molecular function
Evidence codes: IBA biological aspect of ancestor; IDA direct assay; IEA electronic annotation; ISS sequence or structural similarity; TAS traceable author statement

Catalysis of the hydrolysis of a carboxylic ester bond.

Genes annotated directly (5):
- Abhd11 (abhydrolase domain containing 11): enables, IBA
- Abhd5 (abhydrolase domain containing 5): enables, IBA
- Abhd8 (abhydrolase domain containing 8): enables, IBA
- Ces1d (carboxylesterase 1D): enables, TAS PMID:10518925; IDA PMID:15220344
- Pnpla6 (patatin-like phospholipase domain containing 6): enables, ISS PMID:10640712

Genes annotated directly: enables, IEA (15):
- Aadac (arylacetamide deacetylase)
- Aadacl2 (arylacetamide deacetylase like 2)
- Aadacl2fm2 (AADACL2 family member 2)
- Aadacl3 (arylacetamide deacetylase like 3)
- AAdacl4fm3 (AADACL4 family member 3)
- Lipc (lipase C, hepatic type)
- Lipg (lipase G, endothelial type)
- Liph (lipase H)
- Lipi (lipase I)
- Lpl (lipoprotein lipase)
- Nceh1 (neutral cholesterol ester hydrolase 1)
- Pla1a (phospholipase A1 member A)
- Pnlip (pancreatic lipase)
- Pnliprp1 (pancreatic lipase related protein 1)
- Pnliprp2 (pancreatic lipase-related protein 2)

Further genes annotated to more specific terms (138):
Aars1, Aars2, Aarsd1, Abhd10, Abhd12, Abhd12b, Abhd15, Abhd16a, Abhd16b, Abhd2, Abhd3, Abhd4, Abhd6, Ache, Adprs, Adtrp, Aig1, Aldh2, Aoah, Apmap, Aspg, Bche, Bphl, Ca1, Ca2,
Cel, Ces1a, Ces1b, Ces1c, Ces1e, Ces1f, Ces1g, Ces1h, Ces2a, Ces2b, Ces2c, Ces2e, Ces2f, Ces2g, Ces2h, Ces3a, Ces3b, Ces4a, Ces5a, Dagla, Daglb, Ddhd1, Ddhd2, Dgat1, Dph7,
Dtd1, Dtd2, Enpp2, Ephx1, Etf1, Faah, Gde1, Gdpd1, Gdpd3, Gm8978, H6pd, Iars1, Iars2, Lars1, Lars2, Lcat, Ldah, Lipa, Lipe, Lipf, Lipn, Lipo1, Lipo2, Lipo4, Lypla1,
Lypla2, Macrod1, Macrod2, Mgll, Mrpl58, Ndst1, Ndst2, Ndst3, Notum, Oard1, Oc90, Ovca2, Pafah1b2, Pafah1b3, Pafah2, Pgap6, Pgls, Pla2g10, Pla2g12a, Pla2g12b, Pla2g15, Pla2g1b, Pla2g2c, Pla2g2d, Pla2g2e,
Pla2g2f, Pla2g3, Pla2g4a, Pla2g4b, Pla2g4c, Pla2g4d, Pla2g4e, Pla2g4f, Pla2g5, Pla2g6, Pla2g7, Plaat1, Plaat3, Plaat5, Plb1, Pnpla2, Pnpla3, Pnpla5, Pnpla7, Pnpla8, Pon1, Pon2, Pon3, Ppme1, Prdx6,
Prdx6b, Proca1, Prorsd1, Ptrh1, Ptrh2, Ptrhd1, Rgn, Rpe65, Siae, Tars2, Tnfaip6, Vars1, Vars2

Identifier: GO:0052689
Parent terms: is a hydrolase activity, acting on ester bonds
Child terms with annotated genes: aminoacyl-tRNA deacylase activity (13); 1-alkyl-2-acetylglycerophosphocholine esterase activity (9); peptidyl-tRNA hydrolase activity (5); arylesterase activity (6); cholinesterase activity (2); gluconolactonase activity (1); A2-type glycerophospholipase activity (33); sterol ester esterase activity (19); triacylglycerol lipase activity (21); 6-phosphogluconolactonase activity (2); fatty-acyl-ethyl-ester synthase activity (2); short-chain carboxylesterase activity (7); lactonohydrolase activity (3); monoacylglycerol lipase activity (19); methylumbelliferyl-acetate deacetylase activity (15); acetylalkylglycerol acetylhydrolase activity (2); acylcarnitine hydrolase activity (1); alpha-amino-acid esterase activity (1); galactolipase activity (1); dihydrocoumarin hydrolase activity (1); retinyl-palmitate esterase activity (19); acyloxyacyl hydrolase activity (1); protein methylesterase activity (2); all-trans-retinyl-ester hydrolase, 11-cis retinol forming activity (1); O-acetyl-ADP-ribose deacetylase activity (4); diphthine methylesterase activity (1); heparan sulfate N-deacetylase activity (3); trans-permethrin hydrolase activity (2); mycophenolic acid acyl-glucuronide esterase activity (1); B-type glycerophospholipase activity (1); carboxylesterase activity (25); FAHFA hydrolase activity (3); A1-type glycerophospholipase activity (35); palmitoleyl hydrolase activity (1)
